Cell type: Macrophages, Pancreas
Species: Mus musculus
Database: singleCellBase
Subtypes: CD68 Macrophages; CX3CR1 Macrophages; M2 macrophages; Mac_s1; Mac_s2; Mac_s3
Papers: PD-L1 engagement on T cells promotes self-tolerance and suppression of neighboring macrophages and effector T cells in cancer | Defining multistep cell fate decision pathways during pancreatic development at single-cell resolution | Cellular heterogeneity during Mouse pancreatic ductal adenocarcinoma progression at single-cell resolution | Single-cell RNA sequencing reveals compartmental remodeling of tumorinfiltrating immune cells induced by antiCD47 targeting in pancreatic cancer | Single-cell RNA sequencing of murine islets shows high cellular complexity at all stages of autoimmune diabetes
Tissue: Pancreas

Markers, PMID 32142650 (5):
Csf1r, Itgam, Fcgr1, Cd68, Adgre1

Markers, PMID 32142650 (4):
- Adgre1 (adhesion G protein-coupled receptor E1)
- Arg1 (arginase, liver)
- Cx3cr1 (C-X3-C motif chemokine receptor 1)
- Itgam (integrin alpha M)

Markers, PMID 30737258 (1):
- Fcgr1 (Fc receptor, IgG, high affinity I)

Markers, PMID 31335328 (1):
- Arg1 (arginase, liver)

Markers, PMID 31771616 (3):
Ccl2, Arg1, Pf4

Markers, PMID 31771616 (2):
- Cd274 (CD274 antigen)
- Mrc1 (mannose receptor, C type 1)

Markers, PMID 31771616 (5):
Ms4a4c, Ly6i, Plac8, Fas, Cd9

Markers, PMID 32251514 (2):
- C1qa (complement component 1, q subcomponent, alpha polypeptide)
- Adgre1 (adhesion G protein-coupled receptor E1)

Markers, PMID 32324594 (7):
- Apoe (apolipoprotein E)
- Arg1 (arginase, liver)
- Cd163 (CD163 antigen)
- Cd207 (CD207 antigen)
- Cd68 (CD68 antigen)
- Lyz2 (lysozyme 2)
- Mrc1 (mannose receptor, C type 1)

Markers, PMID 31911451 (4):
- Adgre1 (adhesion G protein-coupled receptor E1)
- Cd68 (CD68 antigen)
- Itgam (integrin alpha M)
- Mrc1 (mannose receptor, C type 1)
